Organism: Drosophila melanogaster
Source: FlyEnrichr library GO Biological Process 2018
Set type: genes annotated to a Gene Ontology biological process

Genes (121):
- ac (achaete)
- aly (always early)
- Aos1 (Activator of SUMO 1)
- asun (asunder)
- babo (baboon)
- Br140 (Bromodomain-containing protein, 140kD)
- Caf1-55 (Chromatin assembly factor 1, p55 subunit)
- caup (caupolican)
- Cdk1 (Cyclin-dependent kinase 1)
- Cdk8 (Cyclin-dependent kinase 8)
- CG15923 (uncharacterized protein)
- CG2865 (uncharacterized protein)
- CG30291 (uncharacterized protein)
- CG5003 (uncharacterized protein)
- CG7910 (uncharacterized protein)
- CG8128 (uncharacterized protein)
- CG9173 (uncharacterized protein)
- CG9312 (uncharacterized protein)
- ci (cubitus interruptus)
- Cks30A (Cyclin-dependent kinase subunit 30A)
- Cks85A (Cyclin-dependent kinase subunit 85A)
- cmet (CENP-meta)
- COX5A (Cytochrome c oxidase subunit 5A)
- CSN5 (COP9 signalosome subunit 5)
- CycA (Cyclin A)
- CycB (Cyclin B)
- CycB3 (Cyclin B3)
- CycD (Cyclin D)
- CycE (Cyclin E)
- CycG (Cyclin G)
- CycJ (Cyclin J)
- dally (division abnormally delayed)
- dap (dacapo)
- Dp (DP transcription factor)
- Dref (DNA replication-related element factor)
- Dsor1 (Downstream of raf1)
- Dyro (Dpt-YFP repressor by overexpression)
- E2f1 (E2F transcription factor 1)
- Eaf6 (Esa1-associated factor 6)
- Egfr (Epidermal growth factor receptor)
- elgi (early girl)
- emc (extra macrochaetae)
- endos (endosulfine)
- enok (enoki mushroom)
- fray (frayed)
- Gadd45 (Growth arrest and DNA damage-inducible 45)
- gammaTub23C (gamma-Tubulin at 23C)
- GckIII (Germinal centre kinase III)
- gig (gigas)
- gnu (giant nuclei)
- Grip71 (Grip71)
- Grip84 (Gamma-tubulin ring protein 84)
- gwl (greatwall)
- hep (hemipterous)
- hh (hedgehog)
- hpo (hippo)
- hppy (happyhour)
- Hrs (Hepatocyte growth factor regulated tyrosine kinase substrate)
- ida (imaginal discs arrested)
- Ing5 (Inhibitor of growth family member 5)
- Jra (Jun-related antigen)
- Kmn1 (kinetochore Mis12-Ndc80 network component 1)
- l(2)gl (lethal (2) giant larvae)
- lic (licorne)
- mad2 (mad2)
- mars (mars)
- mbt (mushroom bodies tiny)
- Mekk1 (Mekk1)
- mip130 (Myb-interacting protein 130)
- Mkk4 (MAP kinase kinase 4)
- mnb (minibrain)
- Mnn1 (Menin 1)
- Mnt (Mnt)
- mr (morula)
- msn (misshapen)
- Mgtor (Megator)
- mtrm (matrimony)
- N (Notch)
- neb (nebbish)
- Nup44A (Nucleoporin at 44A)
- p53 (p53)
- Pak (p21-activated kinase)
- Pak3 (Pak3)
- Pi3K92E (Phosphatidylinositol 3-kinase 92E)
- Pitslre (pitslre)
- plu (plutonium)
- png (pan gu)
- Pp4-19C (Protein phosphatase 19C)
- ptc (patched)
- Pten (Phosphatase and tensin homolog)
- pum (pumilio)
- Rab3-GEF (Rab3 GDP-GTP exchange factor)
- Ran (Ran)
- raptor (raptor)
- Rbf (Retinoblastoma-family protein)
- Rbf2 (Retinoblastoma-family protein 2)
- Rcc1 (Regulator of chromosome condensation 1)
- rux (roughex)
- sc (scute)
- scrib (scribble)
- Septin2 (Septin 2)
- Septin5 (Septin 5)
- Sin3A (Sin3A)
- Skp2 (S-phase kinase-associated protein 2)
- Slik (Sterile20-like kinase)
- smo (smoothened)
- Smox (Smad on X)
- Smr (Smrter)
- SNF4Agamma (SNF4/AMP-activated protein kinase gamma subunit)
- Stam (Signal transducing adaptor molecule)
- stg (string)
- Stlk (Ste20-like kinase)
- Tao (Tao)
- Tlk (Tousled-like kinase)
- tll (tailless)
- mTor (mechanistic Target of rapamycin)
- trbl (tribbles)
- Tsc1 (Tsc1)
- twe (twine)
- vg (vestigial)
- Wdr62 (WD repeat domain 62)

Gene set: regulation of cell cycle (GO:0051726)
